Organism: Caenorhabditis elegans
Source: WormEnrichr library Anatomic Associations WormBase 2018
Set type: genes associated with an anatomical structure

Genes (31):
elt-3, hbl-1, unc-40, let-502, nhr-25, lpr-1, cye-1, qua-1, cul-2, ceh-20, let-70, unc-6, psa-3, pax-3, dpy-19, spat-1, vab-15, lin-39, unc-73, ref-2, hlh-3, unc-83, ets-4, dpy-7, plx-1,
daf-12, nhr-40, mcm-4, egl-18, apr-1, daf-3

Gene set: P2(WBbt:0006771)
